Organism: Homo sapiens
Source: miEAA, NPInter precursor

microRNAs (3):
hsa-mir-181c, hsa-mir-181d, hsa-mir-99b

microRNA set: ACTR1B
